Organism: Gallus gallus
Source: Gene Ontology annotations
Aspect: cellular component
Evidence codes: IEA electronic annotation

Genes annotated directly (2):
- C1QL1 (complement C1q like 1): located in, IEA
- DAB2IP (DAB2 interacting protein): located in, IEA

GO term: climbing fiber
The axon of inferior olive neuron that projects to the cerebellar cortex, largely via the inferior cerebellar peduncle. They range in diameter from 1-3 um and are myelinated until they enter the granule cell layer. They give off collaterals to the deep cerebellar nuclei. They synapse extensively with the dendrites of Purkinje cells in the molecular layer, where each fiber branches repeatedly to climb along the Purkinje cell dendritic tree. Each Purkinje cell is innervated by only a single climbing fiber.
Identifier: GO:0044301
Synonyms: climbing fibre
Parent terms: is a axon
